Acute respiratory tract infection
Homo sapiens, DisGeNET, all sources

UMLS: C1442786
Class: Disease or Syndrome

Score below 0.1, mostly text-mined (6):
- CNR2 (cannabinoid receptor 2)
- MBL2 (mannose binding lectin 2)
- THBS1 (thrombospondin 1)
- TNF (tumor necrosis factor)
- TSHZ1 (teashirt zinc finger homeobox 1)
- ANKRD36 (ankyrin repeat domain 36)
